Organism: Homo sapiens
Source: Rat Genome Database disease ontology annotations
Evidence codes: IAGP association of genotype and phenotype

Genes annotated directly (1):
- SELENBP1 (selenium binding protein 1): IAGP from ClinVar; IAGP from OMIM; IAGP from ClinVar PMID:25741868

Disease: Extraoral Halitosis due to Methanethiol Oxidase Deficiency
Identifier: DOID:9009235
Synonyms: EHMTO; EXTRAORAL HALITOSIS WITH DIMETHYLSULFOXIDURIA; METHANETHIOL OXIDASE DEFICIENCY; MTO DEFICIENCY; SELENBP1-RELATED CONDITION
Parent terms: is a Halitosis
